Organism: Sus scrofa
Source: Gene Ontology annotations
Aspect: biological process
Evidence codes: IBA biological aspect of ancestor; IEA electronic annotation; ISS sequence or structural similarity

Genes annotated directly (4):
- CHRD (chordin): involved in, IBA; IEA
- LRP2 (LDL receptor related protein 2): involved in, IEA; ISS
- SKI (SKI proto-oncogene): involved in, IBA; IEA
- SKOR1 (SKI family transcriptional corepressor 1): involved in, IBA; IEA

Genes annotated directly: involved in, IEA (19):
- CER1 (cerberus 1, DAN family BMP antagonist)
- DLX1 (distal-less homeobox 1)
- ERFE (erythroferrone)
- FBN1 (fibrillin 1)
- FSTL3 (follistatin like 3)
- GDF3 (growth differentiation factor 3)
- GREM1 (gremlin 1, DAN family BMP antagonist)
- HIPK2 (homeodomain interacting protein kinase 2)
- HTRA3 (HtrA serine peptidase 3)
- NBL1 (NBL1, DAN family BMP antagonist)
- NOG (noggin)
- NOTCH1 (notch receptor 1)
- SMAD6 (SMAD family member 6)
- SMAD7 (SMAD family member 7)
- SOSTDC1 (sclerostin domain containing 1)
- TMEM53 (transmembrane protein 53)
- TNFAIP6 (TNF alpha induced protein 6)
- TRIM33 (tripartite motif containing 33)
- WNT1 (Wnt family member 1)

Genes annotated directly: involved in, IBA (9):
CHRDL1, CHRDL2, SOST, VWC2, VWC2L, SKIL, SKOR2, GPR155, SMURF2

GO term: negative regulation of BMP signaling pathway
Any process that stops, prevents, or reduces the frequency, rate or extent of the BMP signaling pathway.
Identifier: GO:0030514
Synonyms: down regulation of BMP signaling pathway; down-regulation of BMP signaling pathway; downregulation of BMP signaling pathway; negative regulation of BMP signalling pathway; negative regulation of bone morphogenetic protein signaling pathway; negative regulation of bone morphogenetic protein signalling pathway
Parent terms: is a regulation of BMP signaling pathway; is a negative regulation of transmembrane receptor protein serine/threonine kinase signaling pathway; is a negative regulation of cellular response to growth factor stimulus
Regulates: negatively regulates BMP signaling pathway
